Acute Confusional Senile Dementia
Homo sapiens, DisGeNET, curated associations

UMLS: C0546126
Class: Mental or Behavioral Dysfunction

Associated genes (99):
- A2M (alpha-2-macroglobulin): score 0.30; CTD; 3 papers
- ACHE (acetylcholinesterase (Yt blood group)): score 0.30; CTD; 2 papers
- ADAM10 (ADAM metallopeptidase domain 10): score 0.30; CTD; 1 papers
- AMFR (autocrine motility factor receptor): score 0.30; CTD; 1 papers
- BIN1 (bridging integrator 1): score 0.30; CTD; 1 papers
- APOC1 (apolipoprotein C1): score 0.30; CTD; 2 papers
- APOE (apolipoprotein E): score 0.30; CTD; 9 papers
- APP (amyloid beta precursor protein): score 0.30; CTD; 35 papers
- ATP5F1A (ATP synthase F1 subunit alpha): score 0.30; CTD; 1 papers
- BAX (BCL2 associated X, apoptosis regulator): score 0.30; CTD; 1 papers
- BCHE (butyrylcholinesterase): score 0.30; CTD; 1 papers
- BCL2 (BCL2 apoptosis regulator): score 0.30; CTD; 1 papers
- BDNF (brain derived neurotrophic factor): score 0.30; CTD; 1 papers
- CALM1 (calmodulin 1): score 0.30; CTD; 1 papers
- CASP3 (caspase 3): score 0.30; CTD; 1 papers
- CD33 (CD33 molecule): score 0.30; CTD; 2 papers
- CHRNA7 (cholinergic receptor nicotinic alpha 7 subunit): score 0.30; CTD; 1 papers
- CHRNB2 (cholinergic receptor nicotinic beta 2 subunit): score 0.30; CTD; 1 papers
- CLU (clusterin): score 0.30; CTD; 3 papers
- TPP1 (tripeptidyl peptidase 1): score 0.30; CTD; 1 papers
- CR1 (complement C3b/C4b receptor 1 (Knops blood group)): score 0.30; CTD; 2 papers
- CRH (corticotropin releasing hormone): score 0.30; CTD; 1 papers
- CST3 (cystatin C): score 0.30; CTD; 2 papers
- CYP2D6 (cytochrome P450 family 2 subfamily D member 6 (gene/pseudogene)): score 0.30; CTD; 1 papers
- ACE (angiotensin I converting enzyme): score 0.30; CTD; 5 papers
- DHCR24 (24-dehydrocholesterol reductase): score 0.30; CTD; 1 papers
- DPYSL2 (dihydropyrimidinase like 2): score 0.30; CTD; 1 papers
- EIF2S1 (eukaryotic translation initiation factor 2 subunit alpha): score 0.30; CTD; 1 papers
- ENO1 (enolase 1): score 0.30; CTD; 1 papers
- EPHA1 (EPH receptor A1): score 0.30; CTD; 2 papers
- ESR1 (estrogen receptor 1): score 0.30; CTD; 1 papers
- F2 (coagulation factor II, thrombin): score 0.30; CTD; 1 papers
- GSK3B (glycogen synthase kinase 3 beta): score 0.30; CTD; 2 papers
- HFE (homeostatic iron regulator): score 0.30; CTD; 2 papers
- HLA-DRB5 (major histocompatibility complex, class II, DR beta 5): score 0.30; CTD; 1 papers
- HMOX1 (heme oxygenase 1): score 0.30; CTD; 1 papers
- IDE (insulin degrading enzyme): score 0.30; CTD; 1 papers
- IGF1 (insulin like growth factor 1): score 0.30; CTD; 1 papers
- IGF1R (insulin like growth factor 1 receptor): score 0.30; CTD; 1 papers
- IGF2 (insulin like growth factor 2): score 0.30; CTD; 1 papers
- IGF2R (insulin like growth factor 2 receptor): score 0.30; CTD; 1 papers
- IL1B (interleukin 1 beta): score 0.30; CTD; 1 papers
- INS (insulin): score 0.30; CTD; 2 papers
- INPP5D (inositol polyphosphate-5-phosphatase D): score 0.30; CTD; 1 papers
- INSR (insulin receptor): score 0.30; CTD; 1 papers
- LEP (leptin): score 0.30; CTD; 1 papers
- MAOB (monoamine oxidase B): score 0.30; CTD; 2 papers
- MAPT (microtubule associated protein tau): score 0.30; CTD; 7 papers
- MPO (myeloperoxidase): score 0.30; CTD; 1 papers
- MTHFR (methylenetetrahydrofolate reductase): score 0.30; CTD; 1 papers
- NOS3 (nitric oxide synthase 3): score 0.30; CTD; 2 papers
- NPY (neuropeptide Y): score 0.30; CTD; 1 papers
- PLAU (plasminogen activator, urokinase): score 0.30; CTD; 0 papers
- PLCG2 (phospholipase C gamma 2): score 0.30; CTD; 1 papers
- PPARG (peroxisome proliferator activated receptor gamma): score 0.30; CTD; 3 papers
- PRNP (prion protein (Kanno blood group)): score 0.30; CTD; 1 papers
- RELN (reelin): score 0.30; CTD; 1 papers
- PSEN1 (presenilin 1): score 0.30; CTD; 13 papers
- PSEN2 (presenilin 2): score 0.30; CTD; 3 papers
- PYY (peptide YY): score 0.30; CTD; 1 papers
- NECTIN2 (nectin cell adhesion molecule 2): score 0.30; CTD; 3 papers
- SLC2A4 (solute carrier family 2 member 4): score 0.30; CTD; 1 papers
- SOD2 (superoxide dismutase 2): score 0.30; CTD; 1 papers
- TF (transferrin): score 0.30; CTD; 2 papers
- TFAM (transcription factor A, mitochondrial): score 0.30; CTD; 1 papers
- TNF (tumor necrosis factor): score 0.30; CTD; 1 papers
- TPI1 (triosephosphate isomerase 1): score 0.30; CTD; 1 papers
- VEGFA (vascular endothelial growth factor A): score 0.30; CTD; 1 papers
- VSNL1 (visinin like 1): score 0.30; CTD; 1 papers
- SLC30A4 (solute carrier family 30 member 4): score 0.30; CTD; 1 papers
- PICALM (phosphatidylinositol binding clathrin assembly protein): score 0.30; CTD; 2 papers
- ADAMTS1 (ADAM metallopeptidase with thrombospondin type 1 motif 1): score 0.30; CTD; 1 papers
- ABCA7 (ATP binding cassette subfamily A member 7): score 0.30; CTD; 2 papers
- TOMM40 (translocase of outer mitochondrial membrane 40): score 0.30; CTD; 4 papers
- PGRMC1 (progesterone receptor membrane component 1): score 0.30; CTD; 1 papers
- CYP46A1 (cytochrome P450 family 46 subfamily A member 1): score 0.30; CTD; 1 papers
- ARC (activity regulated cytoskeleton associated protein): score 0.30; CTD; 1 papers
- NCSTN (nicastrin): score 0.30; CTD; 1 papers
- CD2AP (CD2 associated protein): score 0.30; CTD; 3 papers
- BACE1 (beta-secretase 1): score 0.30; CTD; 1 papers
- GAPDHS (glyceraldehyde-3-phosphate dehydrogenase, spermatogenic): score 0.30; CTD; 1 papers
- PCDH11X (protocadherin 11 X-linked): score 0.30; CTD; 1 papers
- ABI3 (ABI family member 3): score 0.30; CTD; 1 papers
- MS4A4A (membrane spanning 4-domains A4A): score 0.30; CTD; 1 papers
- WWOX (WW domain containing oxidoreductase): score 0.30; CTD; 1 papers
- TREM2 (triggering receptor expressed on myeloid cells 2): score 0.30; CTD; 2 papers
- SLC30A6 (solute carrier family 30 member 6): score 0.30; CTD; 1 papers
- CASS4 (Cas scaffold protein family member 4): score 0.30; CTD; 1 papers
- IQCK (IQ motif containing K): score 0.30; CTD; 1 papers
- MIR100 (microRNA 100): score 0.30; CTD; 1 papers
- MIR146A (microRNA 146a): score 0.30; CTD; 2 papers
- MIR296 (microRNA 296): score 0.30; CTD; 1 papers
- MIR375 (microRNA 375): score 0.30; CTD; 1 papers
- MIR505 (microRNA 505): score 0.30; CTD; 1 papers
- MIR766 (microRNA 766): score 0.30; CTD; 1 papers
- MIR708 (microRNA 708): score 0.30; CTD; 1 papers
- SNAR-I (small NF90 (ILF3) associated RNA I): score 0.30; CTD; 1 papers
- MIR3622B (microRNA 3622b): score 0.30; CTD; 1 papers
- MIR4467 (microRNA 4467): score 0.30; CTD; 1 papers
